Organism: Homo sapiens
Source: Harmonizome dataset Pathway Commons Protein-Protein Interactions
Set type: interacting protein
Association: protein-protein associations from low-throughput or high-throughput protein-protein interaction data
Measurement: association by data aggregation

Genes (12):
LRSAM1, RPA4, APEX1, RPA1, MMS19, HNF4A, MSH2, MSH6, POLL, PCNA, UBC, HUWE1

Set: MUTYH
mutY homolog. This gene encodes a DNA glycosylase involved in oxidative DNA damage repair. The enzyme excises adenine bases from the DNA backbone at sites where adenine is inappropriately paired with guanine, cytosine, or 8-oxo-7,8-dihydroguanine, a major oxidatively damaged DNA lesion. The protein is localized to the nucleus and mitochondria. Mutations in this gene result in heritable predisposition to colon and stomach cancer. Multiple transcript variants encoding different isoforms have been found for this gene. [provided by RefSeq, Jul 2008] (NCBI Entrez Gene Database, 4595)
Link: http://www.ncbi.nlm.nih.gov/gene/4595
